Organism: Homo sapiens
Source: Human Phenotype Ontology gene annotations

Genes with this phenotype in their diseases (16):
- APC (APC regulator of Wnt signaling pathway): 5q22 microdeletion syndrome (ORPHA:261584, frequent)
- CHSY1 (chondroitin sulfate synthase 1): Temtamy preaxial brachydactyly syndrome (ORPHA:363417, occasional)
- EDA (ectodysplasin A): Oligodontia (ORPHA:99798, occasional)
- EDARADD (EDAR associated via death domain): Oligodontia (ORPHA:99798, occasional)
- FGF3 (fibroblast growth factor 3): Otodental syndrome (ORPHA:2791, very frequent)
- FGFR1 (fibroblast growth factor receptor 1): Oligodontia (ORPHA:99798, occasional)
- GREM2 (gremlin 2, DAN family BMP antagonist): Oligodontia (ORPHA:99798, occasional)
- IRF6 (interferon regulatory factor 6): Oligodontia (ORPHA:99798, occasional)
- KDM1A (lysine demethylase 1A): Palatal anomalies-widely spaced teeth-facial dysmorphism-developmental delay syndrome (ORPHA:477993, frequent)
- LRP6 (LDL receptor related protein 6): Oligodontia (ORPHA:99798, occasional)
- MSX1 (msh homeobox 1): Oligodontia (ORPHA:99798, occasional)
- PAX9 (paired box 9): Oligodontia (ORPHA:99798, occasional)
- SUMO1 (small ubiquitin like modifier 1): Oligodontia (ORPHA:99798, occasional)
- TGFA (transforming growth factor alpha): Oligodontia (ORPHA:99798, occasional)
- WNT10A (Wnt family member 10A): Oligodontia (ORPHA:99798, occasional)
- WNT10B (Wnt family member 10B): Oligodontia (ORPHA:99798, occasional)

Further genes annotated to more specific terms (1):
DDX59

Phenotype: Abnormal canine tooth morphology
An abnormality of canine tooth.
Identifier: HP:0011078
Synonyms: Abnormality of canine; Abnormality of eye tooth
Parent terms: is a Abnormal dental morphology
Child terms with annotated genes: Agenesis of canine (1)
